Relations of Homo sapiens NMRAL1 in curated interaction databases, through Pathway Commons

NMRAL1 interacts with AASDHPPT (BioGRID) [PMID 31796584]; ABT1 (BioGRID) [PMID 31796584]; ACOT8 (BioGRID) [PMID 31796584]; ACTA1 (BioGRID) [PMID 33961781]; ACTB (BioGRID) [PMID 31796584]; ACTN1 (BioGRID) [PMID 31796584]; ACTN4 (BioGRID) [PMID 31796584]; AGPAT4 (BioGRID) [PMID 31796584]; AGPAT5 (BioGRID) [PMID 31796584]; AIDA (BioGRID) [PMID 31796584]; AIMP1 (BioGRID) [PMID 31796584]; AIMP2 (BioGRID) [PMID 31796584]; AIP (BioGRID) [PMID 31796584]; AKR1B1 (BioGRID) [PMID 31796584]; ALB (BioGRID) [PMID 31796584]; ALDOA (BioGRID) [PMID 31796584]; ANKRD54 (BioGRID) [PMID 31796584]; ANXA2 (BioGRID) [PMID 31796584]; ANXA5 (BioGRID) [PMID 31796584]; APEX1 (BioGRID) [PMID 31796584]; ARPC1B (BioGRID) [PMID 31796584]; ASS1 (IntAct/DIP) [PMID 17496144]; ATAD1 (BioGRID) [PMID 31796584]; ATP1B3 (BioGRID) [PMID 31796584]; AURKB (BioGRID) [PMID 31796584].
NMRAL1 interacts with AZGP1 (BioGRID) [PMID 31796584]; BCKDHB (BioGRID) [PMID 31796584]; BCL7A (BioGRID) [PMID 31796584]; BSG (BioGRID) [PMID 31796584]; CA8 (BioGRID) [PMID 31796584]; CAPZA1 (BioGRID) [PMID 31796584]; CAPZA2 (BioGRID) [PMID 31796584]; CAPZB (BioGRID) [PMID 31796584]; CENPO (BioGRID) [PMID 31796584]; CEPT1 (BioGRID) [PMID 31796584]; CFTR (IntAct/BioGRID) [PMID 26618866]; CIAO1 (BioGRID) [PMID 31796584]; CLNS1A (BioGRID) [PMID 31796584]; CNDP2 (BioGRID) [PMID 26344197]; COL1A1 (BioGRID) [PMID 31796584]; COMMD1 (BioGRID) [PMID 19433587]; COPS5 (BioGRID) [PMID 31796584]; COPS6 (BioGRID) [PMID 31796584]; CORO1B (BioGRID) [PMID 31796584]; CORO1C (BioGRID) [PMID 31796584]; CSNK1A1 (BioGRID) [PMID 31796584]; DBN1 (BioGRID) [PMID 31796584]; DCAF15 (BioGRID) [PMID 31452512]; DCAF7 (BioGRID) [PMID 31796584]; DNAJA1 (BioGRID) [PMID 31796584].
NMRAL1 interacts with DNAJC7 (BioGRID) [PMID 31796584]; DNAJC9 (BioGRID) [PMID 31796584]; DYNC2LI1 (BioGRID) [PMID 31796584]; EEF1A1 (BioGRID) [PMID 31796584]; EEF1A2 (BioGRID) [PMID 31796584]; EEF1D (BioGRID) [PMID 31796584]; EFHD2 (BioGRID) [PMID 31796584]; EIF2S1 (BioGRID) [PMID 31796584]; EIF3I (BioGRID) [PMID 31796584]; ELAVL1 (BioGRID) [PMID 31796584]; EMD (BioGRID) [PMID 31796584]; EXOSC7 (BioGRID) [PMID 31796584]; FBL (BioGRID) [PMID 31796584]; FDPS (BioGRID) [PMID 31796584]; FKBP1A (BioGRID) [PMID 26344197]; FOXJ1 (IntAct/BioGRID) [PMID 21988832]; GALK1 (BioGRID) [PMID 31796584]; GALNT1 (BioGRID) [PMID 33961781]; GAPDH (BioGRID) [PMID 31796584]; GAPDHS (BioGRID) [PMID 31796584]; GNAI1 (BioGRID) [PMID 31796584]; GNAI2 (BioGRID) [PMID 31796584]; GNAI3 (BioGRID) [PMID 31796584]; GNAS (BioGRID) [PMID 31796584]; GNB1 (BioGRID) [PMID 31796584].
NMRAL1 interacts with GNB1L (BioGRID) [PMID 31796584]; GNB2 (BioGRID) [PMID 31796584]; GNB4 (BioGRID) [PMID 31796584]; GRHPR (BioGRID) [PMID 31796584]; H1-3 (BioGRID) [PMID 31796584]; HACD3 (BioGRID) [PMID 31796584]; HMOX2 (BioGRID) [PMID 31796584]; HNRNPA0 (BioGRID) [PMID 31796584]; HNRNPA1 (BioGRID) [PMID 31796584]; HNRNPA2B1 (BioGRID) [PMID 31796584]; HNRNPA3 (BioGRID) [PMID 31796584]; HNRNPDL (BioGRID) [PMID 31796584]; HNRNPH1 (BioGRID) [PMID 31796584]; HNRNPH3 (BioGRID) [PMID 31796584]; HNRNPK (BioGRID) [PMID 31796584]; HSD17B4 (BioGRID) [PMID 31796584]; HSDL1 (BioGRID) [PMID 31796584]; HSPA1A (BioGRID) [PMID 31796584]; HSPA1B (BioGRID) [PMID 31796584]; HSPA7 (BioGRID) [PMID 31796584]; HSPA8 (BioGRID) [PMID 31796584, 33961781]; HSPD1 (BioGRID) [PMID 31796584]; HTRA2 (BioGRID) [PMID 31796584]; IBA57 (BioGRID) [PMID 31796584]; IKBKE (BioGRID) [PMID 24763515].
NMRAL1 interacts with IKBKG (BioGRID) [PMID 24832601]; IMP4 (BioGRID) [PMID 31796584]; IRS4 (BioGRID) [PMID 31796584]; KDELR1 (BioGRID) [PMID 31796584]; KRT1 (BioGRID) [PMID 31796584]; KRT10 (BioGRID) [PMID 31796584]; KRT16 (BioGRID) [PMID 31796584]; KRT2 (BioGRID) [PMID 31796584]; KRT5 (BioGRID) [PMID 31796584]; KRT9 (BioGRID) [PMID 31796584]; LDHA (BioGRID) [PMID 31796584]; LDHB (BioGRID) [PMID 31796584]; LMNA (BioGRID) [PMID 31796584]; LRRC59 (BioGRID) [PMID 31796584]; MDH1 (BioGRID) [PMID 31796584]; MDH2 (BioGRID) [PMID 31796584]; MECOM (BioGRID) [PMID 23858473]; MED4 (BioGRID) [PMID 31796584]; MFSD3 (BioGRID) [PMID 31796584]; MGST3 (BioGRID) [PMID 31796584]; MTARC1 (BioGRID) [PMID 31796584]; MTHFD2 (BioGRID) [PMID 31796584]; NACA (BioGRID) [PMID 31796584]; NDUFA9 (BioGRID) [PMID 31796584]; NGDN (BioGRID) [PMID 31796584].
NMRAL1 interacts with NIFK (BioGRID) [PMID 31796584]; NPM1 (BioGRID) [PMID 31796584]; NT5C3A (BioGRID) [PMID 31796584]; NUP35 (BioGRID) [PMID 31796584]; OCIAD1 (BioGRID) [PMID 31796584]; OPTN (IntAct) [PMID 32814053]; OSGEP (BioGRID) [PMID 31796584]; OTUB1 (BioGRID) [PMID 24763515]; OTUB2 (BioGRID) [PMID 24763515, 31796584]; P4HA1 (BioGRID) [PMID 31796584]; PCBP1 (BioGRID) [PMID 31796584]; PCBP2 (BioGRID) [PMID 31796584]; PCDHGA6 (BioGRID) [PMID 31796584]; PCNA (BioGRID) [PMID 31796584]; PDHB (BioGRID) [PMID 31796584]; PDLIM1 (BioGRID) [PMID 31796584]; PDLIM4 (BioGRID) [PMID 31796584]; PHB2 (IntAct/BioGRID) [PMID 26186194, 28514442, 31796584, 33961781]; PLEC (BioGRID) [PMID 31796584]; POLDIP2 (BioGRID) [PMID 31796584]; POLR2C (BioGRID) [PMID 31796584]; POTEF (BioGRID) [PMID 31796584]; POTEJ (BioGRID) [PMID 31796584]; PPA1 (BioGRID) [PMID 31796584]; PPP1CA (BioGRID) [PMID 31796584].
NMRAL1 interacts with PPP1CB (BioGRID) [PMID 31796584]; PPP1CC (BioGRID) [PMID 31796584]; PPP1R9B (BioGRID) [PMID 31796584]; PPP2CA (BioGRID) [PMID 31796584]; PPP2CB (BioGRID) [PMID 31796584]; PPP6C (BioGRID) [PMID 31796584]; PRDX1 (BioGRID) [PMID 31796584]; PRKAG1 (BioGRID) [PMID 31796584]; PROCR (BioGRID) [PMID 31796584]; PRPS1 (BioGRID) [PMID 31796584]; PRPS2 (BioGRID) [PMID 31796584]; PRSS1 (BioGRID) [PMID 31796584]; PSMD14 (BioGRID) [PMID 31796584]; PTPRD (BioGRID) [PMID 31796584]; PYCR2 (BioGRID) [PMID 31796584]; QNG1 (BioGRID) [PMID 26344197]; RAD51 (BioGRID) [PMID 31796584]; RARA (BioGRID) [PMID 31796584]; RDH13 (BioGRID) [PMID 31796584]; RFC5 (BioGRID) [PMID 31796584]; RP2 (BioGRID) [PMID 31796584]; RPF2 (BioGRID) [PMID 31796584]; RPL14 (BioGRID) [PMID 31796584]; RPL5 (BioGRID) [PMID 31796584]; RPL6 (BioGRID) [PMID 31796584].
NMRAL1 interacts with RPL7A (BioGRID) [PMID 31796584]; RPL8 (BioGRID) [PMID 31796584]; RPLP0 (BioGRID) [PMID 31796584]; RPRD1B (BioGRID) [PMID 31796584]; RPS2 (BioGRID) [PMID 31796584]; RPS27A (BioGRID) [PMID 31796584]; RPS3 (BioGRID) [PMID 31796584]; RPS3A (BioGRID) [PMID 31796584]; RPS8 (BioGRID) [PMID 31796584]; SCAMP3 (BioGRID) [PMID 31796584]; SEC13 (BioGRID) [PMID 31796584]; SEC22A (BioGRID) [PMID 33961781]; SEC61A1 (BioGRID) [PMID 31796584]; SEH1L (BioGRID) [PMID 31796584]; SFXN1 (BioGRID) [PMID 31796584]; SFXN4 (BioGRID) [PMID 31796584]; SGTA (BioGRID) [PMID 31796584]; SLC25A11 (BioGRID) [PMID 31796584]; SLC25A3 (BioGRID) [PMID 31796584]; SLC25A32 (BioGRID) [PMID 31796584]; SLC25A5 (BioGRID) [PMID 31796584]; SLC25A6 (BioGRID) [PMID 31796584]; SLC35E1 (BioGRID) [PMID 31796584]; SMN1 (BioGRID) [PMID 31796584]; SMN2 (BioGRID) [PMID 31796584].
NMRAL1 interacts with SNRNP40 (BioGRID) [PMID 31796584]; SRSF10 (BioGRID) [PMID 31796584]; SRSF5 (BioGRID) [PMID 31796584]; SRSF7 (BioGRID) [PMID 31796584]; SRSF8 (BioGRID) [PMID 31796584]; SSR1 (BioGRID) [PMID 31796584]; STON2 (BioGRID) [PMID 31796584]; STUB1 (BioGRID) [PMID 31796584]; STX12 (BioGRID) [PMID 31796584]; STX17 (BioGRID) [PMID 31796584]; STX3 (BioGRID) [PMID 31796584]; SYNE3 (BioGRID) [PMID 31796584]; TALDO1 (BioGRID) [PMID 31796584]; TBR1 (BioGRID) [PMID 31796584]; TCEAL2 (BioGRID) [PMID 31796584]; THOC6 (BioGRID) [PMID 31796584]; TIMM50 (BioGRID) [PMID 31796584]; TM7SF2 (BioGRID) [PMID 31796584]; TMEM165 (BioGRID) [PMID 31796584]; TMEM33 (BioGRID) [PMID 31796584]; TMOD3 (BioGRID) [PMID 31796584]; TNFRSF13B (BioGRID) [PMID 31796584]; TOMM40 (BioGRID) [PMID 31796584]; TRA2A (BioGRID) [PMID 31796584]; TRAF3 (BioGRID) [PMID 24763515].
NMRAL1 interacts with TRIM25 (BioGRID) [PMID 29117863]; TRUB1 (BioGRID) [PMID 31796584]; TUBA1A (BioGRID) [PMID 33961781]; TUBA1B (BioGRID) [PMID 31796584]; TUBB (BioGRID) [PMID 31796584]; TWF1 (BioGRID) [PMID 31796584]; U2AF1 (BioGRID) [PMID 31796584]; UCHL1 (BioGRID) [PMID 24763515]; ULBP2 (BioGRID) [PMID 31796584]; USP1 (BioGRID) [PMID 31796584]; USP12 (BioGRID) [PMID 31796584]; USP7 (BioGRID) [PMID 31796584]; VDAC1 (BioGRID) [PMID 31796584]; VDAC2 (BioGRID) [PMID 31796584]; VIM (BioGRID) [PMID 31796584]; WDR48 (BioGRID) [PMID 31796584]; ZC3HAV1L (BioGRID) [PMID 31796584].